Set: positive regulation of gene expression (GO:0010628)
Species: Caenorhabditis elegans
Database: WormEnrichr library GO Biological Process GeneRIF
Set type: genes linked to the term through PubMed papers that mention both

Genes (22):
atg-9, ced-3, ced-4, ced-9, daf-16, dapk-1, drh-1, egl-1, fpn-1.1, ilys-3, jmjd-1.2, jmjd-3.1, lgl-1, pinn-1, pmk-3, pros-1, rab-10, skn-1, sma-10, sma-6, sydn-1, unc-8
